Organism: Rattus norvegicus
Source: Gene Ontology annotations
Aspect: biological process
Evidence codes: ISO sequence orthology

Genes annotated directly: acts upstream of or within, ISO (4):
Hectd1, Lif, Ascl2, Gjb5

GO term: spongiotrophoblast differentiation
The process in which a relatively unspecialized cell of the ectoplacental cone acquires specialized features of a spongiotrophoblast of the placenta. A spongiotrophoblast cell is a basophilic cell.
Identifier: GO:0060708
Synonyms: spongiotrophoblast cell differentiation
Parent terms: is a cell differentiation involved in embryonic placenta development; part of spongiotrophoblast layer development
